# endocardium morphogenesis

Organism: Macaca mulatta
Source: Gene Ontology annotations
Aspect: biological process
Evidence codes: IEA electronic annotation

The process in which the anatomical structure of the endocardium is generated and organized. The endocardium is an anatomical structure comprised of an endothelium and an extracellular matrix that forms the innermost layer of tissue of the heart, and lines the heart chambers.

Genes annotated directly (2):
- NOTCH1 (notch receptor 1): involved in, IEA
- RBPJ (recombination signal binding protein for immunoglobulin kappa J region): involved in, IEA

Further genes annotated to more specific terms (1):
PROX1

Identifier: GO:0003160
Parent terms: is a anatomical structure morphogenesis; part of endocardium development
Child terms with annotated genes: endocardium formation (1)
